Organism: Homo sapiens
Source: Harmonizome dataset GEO Signatures of Differentially Expressed Genes for Diseases
Set type: disease perturbation
Association: gene-disease associations by differential expression of gene following disease perturbation
Measurement: gene expression by microarray

Increased expression (300):
SKP1, KCNJ5, DCUN1D1, FEZ2, UTP23, POLR3F, SUPT4H1, C11orf58, ZNF311, DCAF6, ERGIC2, LILRA5, HPS1, CPNE7, COX7A2L, PPP6C, RPS6KA2, PEX16, LMBRD2, CAMK2D, TOLLIP, C19orf47, ZNF197, MOCS1, SYT16,
UNC13A, DAZAP2, ODAD2, KLHL9, CHCHD6, CUL4B, RAB22A, LINC00674, MRPL32, KIN, FRG1, PWP1, C3orf62, ANXA7, FAM204A, IFI27L1, MAP6, C9orf85, SCARB2, CSTL1, ATXN2L, ZNF626, LOC285095, CLTA, KEL,
NACAD, BLTP3A, METTL18, GOLGB1, ZNF567, FKBP6, TBC1D1, ARMC10, RPL27, MTDH, ATG3, PRKCG, PALS1, G3BP1, CDH22, TMBIM4, PNRC2, C10orf67, NKAIN2, BAG4, PRKCB, PITPNC1, MPZL1, DCP2, HHLA2,
SEC63, AQR, NDUFB5, ACSS2, MGAT3, VPS53, AKIRIN2, PCA3, MON2, FLJ33534, TIFA, S100A5, ZNF563, VCPIP1, PAX7, KCNAB1, ZNF609, MRPL45, SNX11, SNX1, COX4I2, TSHR, RPS4XP9, MORF4L1, GTF2A1,
IAH1, CCDC88A, AKR1E2, POMC, PQBP1, DDX51, DNASE1, MED7, C3orf85, C19orf12, EEPD1, FAM120AOS, EIF3D, LANCL3, COX7C, PXK, PAFAH1B2, THAP6, RPL41, GET4, MYO7B, MRPS18C, ABRAXAS2, GFOD3P, PANK2,
LINC02878, C6orf89, ALOX12P2, ADAMTS18, GAPVD1, APC, MANEA, DOCK1, SLC66A1LP, ZNF605, TTC39A, PLPPR1, MIA3, C9orf78, PLAAT2, RPS6, TMEM106A, MMADHC, SMIM26, CGGBP1, FAM87A, SNX24, LIFR-AS1, DEFB118, WDR37,
CNR2, ALKBH7, DISP3, KLHL20, PIK3C3, MRPS14, UQCRB, NIN, LAMP2, RAB7A, RBM7, DBT, CNOT6L, UNC5D, ADH4, NPM1, CIBAR1, RPS29, HELQ, LOC285178, COQ7, ADAM7, TACO1, NCOA6, RCHY1,
NYX, RBM19, FOXO3B, RIOK2, RNH1, TMEM126B, RPAP3, SELENOW, RPS13, USO1, MICAL3, SMG1, SPRYD7, RAB37, MT-ND6, USE1, STARD10, VSIG1, HEXB, FBXO4, ZNF287, KIF20B, RBM41, EAPP, DEUP1,
SYNJ2BP, SNIP1, FBXW2, LINC00667, DCAF4L2, DST, AGXT, UROD, TRBV24-1, CSMD1, CC2D2A, HHLA1, CCT8, ATP6V1C1, SLC35G1, LIPA, FBXO25, CDK18, SPATA32, KCP, ISCA1, LINC00629, LOC100506675, ZNF33A, SLC7A6OS,
TRIM61, INO80E, NUBP1, DCAF4, BMP5, ZNF71, AGPS, TXNRD2, SNAP23, HADHA, OAT, TTC13, CRYBA1, SNX30, NOP9, TMEM128, SYPL1, SMCR8, SLIT2-IT1, FBXL5, USP14, DHX9, ZNF585B, PCDH1, ACOX1,
FBXO24, NOL7, CLPB, CNEP1R1, CUL5, EIF3K, ZFR, GTF3C3, NECAP2, METTL25, HEATR4, DNM1P41, RFPL1, FOXE1, VPS37C, ZBTB17, DDX50, DDHD1, RABL3, RPUSD4, USP30, VWA7, MRPS11P1, GATAD1, STYX,
NXF2, PRDM10-DT, BCL2L14, ANKIB1, PRMT8, CLTRN, LRRC25, ENOX2, TMEM217, NSL1, GDF10, TCP10L3, KPLCE, PIGY, LINC00486, USHBP1, ZC3H14, PPWD1, LATS1, SCUBE3, MTO1, ANAPC16, CZIB, SWSAP1, LOC283485

Decreased expression (300):
SIPA1L3, AP2A1, AKAP6, TMEM39B, OR7C2, TAF1, PAPPA2, SHOC1, ZNF582, ZZEF1, KLHL17, GAL3ST2, ACP4, ELOA, SLAMF9, DLGAP4, NLGN2, WNT6, RUFY1, G6PC1, RASSF1, MACC1, CCDC40, MUC7, WRNIP1,
NAA80, AP5B1, PEX5L, IDUA, ARHGEF17, MEIOC, INO80B, METTL22, ARHGEF1, MPP4, OTUD7B, LINC00615, DLGAP2, CGA, GPRIN3, DTNB, POFUT2, MCMDC2, ZNF335, VPS35L, OR2H2, LINC01620, FAM181A-AS1, SEC14L2, LOC100507494,
DYRK1A, AP2A2, USF1, TTC23, HCG27, SLA2, LOC100507507, NBEAP1, ATXN7L3, ABL1, MIR9-1HG, PPP4R1, KCNIP3, DEFB125, DNAJC7, SCYL1, ZYX, PTH, ATP8A2, OR11A1, SULT1B1, TDH, LCAT, LOC100505474, NACC1,
ZAN, PCGEM1, SNPH, CDH26, CD80, ALS2CL, FBXO41, GLYAT, TLE2, ANKRD30B, CAPN14, LOC285740, NCDN, FBXO42, SPO11, FHIP2B, ZNF688, LOC93444, IBA57, HDAC10, CRX, MEIS3, NRL, LOC90834, COL19A1,
RPUSD3, LOC100506379, PARP16, SPATA6L, FURIN, CACNG8, STBD1, GLTPD2, RSAD1, ARG1, HYDIN2, BCL7A, NDUFB8, EQTN, FAM124A, CHCT1, TYR, H2BC1, CBY3, AVL9, CFAP65, RPS14, DHX32, FSTL4, ZNF628,
PPP1R12C, ELFN2, SLC9A5, SYMPK, LOC153910, ZSCAN18, SNORA74A, CYP2D6, DHRS13, ZNF324B, REDIC1, ONECUT2, NXPE4, HELT, AP5Z1, TNRC18, C20orf181, WDR27, ELAC2, SHROOM1, OR1I1, ITGA2B, FAM222B, UNC93B1, RAB11FIP3,
SAMD4B, PLA2G6, FAM24A, FAAP100, BPIFC, TXNDC2, TRIM7, NUMBL, C12orf56, DDX56, TAFAZZIN, MUC2, KCNS2, SLC25A47, APOA2, MAPK8IP3, C11orf40, MBD3L1, HDAC9, MOV10L1, RHAG, DBF4B, KRT6B, GPHB5, LOC728743,
SIX2, CBL, PRRC2A, MAPK12, SSBP4, CUX1, LOC100506526, USP9Y, AGPAT1, BTN2A1, ABCC13, AIG1, KIAA2013, LOC100288721, SH2B2, EIF3B, MYO1E, RNF24, MFN2, ADD2, LOC100506469, TF, PSG1, CRTAC1, PRMT2IP,
SYT9, RAB39A, BORCS6, FBXL20, COCH, FRMPD4, ANKRD40CL, DRAXIN, ZNF286A, SACK1A, ATF7, ARHGEF2, B3GAT3, ITPK1, CXorf65, TP53I11, CYP11B1, RNF167, EPS15L1, ZNF507, RING1, MAP3K12, MUS81, MYRF-AS1, SLC45A1,
LOC100506274, DDX3Y, TFAP2A, CORO7, TSR3, ASB10, NDUFA10, FXR2, IRGQ, GLS2, SPATA25, CASP10, KCNQ5, ABCB5, ABCA13, SHC3, PPOX, CERS5, CIMIP2A, ZP4, COL25A1, GPSM1, ARL10, SDR16C5, RPIA,
IGHG1, BCAS4, LRP4, ANKS6, HCN4, EPN2-IT1, CSNK1E, PLEKHG3, TTN, POLR1HASP, PTGIR, ACAP3, MYH1, NISCH, KIR2DS4, SPRR1A, STAP1, PGLYRP3, NPRL3, NKX2-3, SRCAP, DLX1, LOC643923, EPHB4, GPR153,
CARMIL2, SSTR2, BANP, SLC5A12, S1PR2, IFT80, CCDC57, SLC6A15, LINC00563, SLC6A2, PTPN9, LOC100507194, TOP6BL, PLIN2, SP3, SLC5A8, PIGG, CHERP, TAB1, LOC401220, HUS1B, BASP1, ALX1, PRTG, LOC100506271

Gene set: Endometriosis_Endometrium_GSE7305
Study: GSE7305
Link: http://www.ncbi.nlm.nih.gov/geo/query/acc.cgi?acc=GSE7305
